SPAG9
Homo sapiens, Enrichr library BioPlex 2017

Set type: proteins that physically interact with the named protein or belong to its complex
Resource: http://bioplex.hms.harvard.edu/

Genes (30):
- PODXL (podocalyxin like)
- ZFPL1 (zinc finger protein like 1)
- SLC30A4 (solute carrier family 30 member 4)
- KLHL40 (kelch like family member 40)
- BIRC7 (baculoviral IAP repeat containing 7)
- SMCO1 (single-pass membrane protein with coiled-coil domains 1)
- COMTD1 (catechol-O-methyltransferase domain containing 1)
- ARFGAP1 (ARF GTPase activating protein 1)
- BMERB1 (bMERB domain containing 1)
- MND1 (meiotic nuclear divisions 1)
- TMEM44 (transmembrane protein 44)
- VASN (vasorin)
- MED9 (mediator complex subunit 9)
- KIF16B (kinesin family member 16B)
- CACNG5 (calcium voltage-gated channel auxiliary subunit gamma 5)
- TPM1 (tropomyosin 1)
- RRM2B (ribonucleotide reductase regulatory TP53 inducible subunit M2B)
- ACOT12 (acyl-CoA thioesterase 12)
- FAM174A (family with sequence similarity 174 member A)
- MREG (melanoregulin)
- SCARB2 (scavenger receptor class B member 2)
- SYP (synaptophysin)
- MAPK8IP3 (mitogen-activated protein kinase 8 interacting protein 3)
- PLK1 (polo like kinase 1)
- TPM3 (tropomyosin 3)
- SPN (sialophorin)
- RCCD1 (RCC1 domain containing 1)
- FAM219B (family with sequence similarity 219 member B)
- ZBED1 (zinc finger BED-type containing 1)
- RRM2 (ribonucleotide reductase regulatory subunit M2)
